GO term: extrinsic component of membrane
Species: Canis lupus familiaris
Database: Gene Ontology annotations
Description: The component of a membrane consisting of gene products and protein complexes that are loosely bound to one of its surfaces, but not integrated into the hydrophobic region.
Identifier: GO:0019898
Synonyms: extrinsic to membrane; peripheral membrane protein
Parent terms: is a cellular anatomical structure; part of membrane
Child terms with annotated genes: phosphatidylinositol 3-kinase complex (29); extrinsic component of plasma membrane (85); extrinsic component of organelle membrane (12)
Aspect: cellular component
Evidence codes: IBA biological aspect of ancestor; IEA electronic annotation

Genes annotated directly (4):
- TRIO (trio Rho guanine nucleotide exchange factor): located in, IEA
- A0A8I3NQL9: located in, IEA
- KALRN (kalirin RhoGEF kinase): is active in, IBA | located in, IEA
- ARHGEF25 (Rho guanine nucleotide exchange factor 25): located in, IEA

Further genes annotated to more specific terms (125):
A0A8I3NLZ1 A0A8I3PWP4 A0A8I3QD34 A0A8I3RYN2 APC APC2 ARAP1 ATG14 ATM BECN1 BECN2 C1QA C1QB C1QC CDH1 CDH10 CDH11 CDH12 CDH13 CDH15 CDH16 CDH17 CDH18 CDH19 CDH2
CDH20 CDH22 CDH23 CDH24 CDH26 CDH3 CDH4 CDH5 CDH6 CDH7 CDH8 CDH9 CDHR1 CDHR5 CISH COQ2 COQ3 COQ4 COQ5 COQ6 COQ7 COQ8A CRKL CTNNA1 CTNNA2
CTNNB1 DCHS2 DOC2A FAT3 FAT4 FGF22 GNA11 GNA12 GNA13 GNA14 GNA15 GNAI1 GNAI2 GNAI3 GNAL GNAO1 GNAQ GNAS GNAT1 GNAT2 GNAT3 GNAZ GNB1 GNB2 GNB3
GNB4 GNG11 GNG13 GNG14 GNG2 GNG3 GNG4 GNG8 GNGT1 GNGT2 GPR88 GRIPAP1 JAK1 JAK2 JAK3 LOC100856339 LOC102154778 LOC119877015 LOC489647 MRPL17 MYD88 NOD2 NRBF2 PICALM PIK3C2A
PIK3C2B PIK3C2G PIK3C3 PIK3CA PIK3CB PIK3CD PIK3CG PIK3R1 PIK3R2 PIK3R4 PIK3R5 PIK3R6 PLEKHA4 RB1CC1 RPH3A SNAP91 SOCS2 SOCS3 SOCS4 SOCS5 SOCS6 SOCS7 ULK1 UVRAG VWC2
